# HOXC10 (homeobox C10)

Organism: Homo sapiens
Source: TFLink, small-scale evidence

Targets (1):
- HOXB8 (homeobox B8): inferred by curator [TRRUST]; PMID 18534812, 29087512
